DIAPH2 (Homo sapiens): relations recorded in curated interaction databases

DIAPH2 interacts with ALDH9A1 (BioGRID) [PMID 35831314]; ANAPC2 (BioGRID) [PMID 34079125]; APBB1 (BioGRID) [PMID 16055720]; CDC42 (IntAct/BioGRID) [PMID 20936779, 31871319]; CENPA (BIND/HPRD) [PMID 15085137]; CNPY3 (BioGRID) [PMID 36966971]; CTDP1 (IntAct/BioGRID) [PMID 31240132]; DDX1 (BioGRID) [PMID 35831314]; DOCK1 (BioGRID) [PMID 35831314]; ELOB (BioGRID) [PMID 31253590]; EPS8L1 (BioGRID) [PMID 35831314]; ESD (BioGRID) [PMID 35271311]; FOXO1 (BioGRID) [PMID 36964488]; LAMTOR1 (BioGRID) [PMID 34079125]; METTL1 (BioGRID) [PMID 35831314]; NCKIPSD (HPRD) [PMID 11509578]; OAT (BioGRID) [PMID 31536960]; PCCA (BioGRID) [PMID 35831314]; PFN1 (BioGRID) [PMID 34079125, 35271311]; PMPCA (BioGRID) [PMID 31536960]; POLR1A (IntAct/BioGRID) [PMID 26496610]; PRKN (BioGRID) [PMID 35256949]; RAB11A (BioGRID) [PMID 34079125, 37232246]; RAB4A (BioGRID) [PMID 34079125]; RAB7A (BioGRID) [PMID 34432599].
DIAPH2 interacts with RABIF (BioGRID) [PMID 35831314]; RAC1 (BioGRID) [PMID 31871319]; RAC2 (BioGRID) [PMID 31871319]; RAC3 (BioGRID) [PMID 31871319]; RHOA (BioGRID) [PMID 31871319]; RHOB (BioGRID) [PMID 31871319, 34079125]; RHOD (BioGRID/HPRD) [PMID 12577064, 33961781]; RHOF (BioGRID) [PMID 31871319]; RHOG (BioGRID) [PMID 31871319]; RHOJ (BioGRID) [PMID 31871319]; RHOQ (BioGRID) [PMID 31871319]; RTCB (BioGRID) [PMID 35831314]; S100A6 (BioGRID) [PMID 33961781]; SOWAHB (BioGRID) [PMID 33961781]; SPDL1 (BioGRID) [PMID 30258100]; TCERG1 (BioGRID) [PMID 16055720]; TENT4B (BioGRID) [PMID 26496610]; TIPARP (BioGRID) [PMID 35439318]; TOP3B (BioGRID) [PMID 35748872]; TRIM67 (BioGRID) [PMID 36215168]; TXNDC12 (BioGRID) [PMID 31536960]; VIRMA (BioGRID) [PMID 29507755].